Organism: Homo sapiens
Source: Alliance of Genome Resources disease annotations
Evidence codes: IAGP association of genotype and phenotype

Associated genes (1):
- F12 (coagulation factor XII): implicated, IAGP

Disease: hereditary angioedema 3
A hereditary angioedema that is characterized clinically by recurrent skin swelling, abdominal pain attacks, and potentially life-threatening upper airway obstruction and that has material basis in heterozygous mutation in the gene encoding coagulation factor XII (F12) on chromosome 5q35.3.
Identifier: DOID:0080940
Synonyms: estrogen related HAE; estrogen sensitive HAE; Estrogen Sensitive Hereditary Angioedema; HAE3; HAE III; HAE with normal C1 inhibitor concentration and function
Parent terms: is a hereditary angioedema
